# regulation of smooth muscle contraction

Organism: Homo sapiens
Source: Harmonizome dataset GO Biological Process Annotations 2025
Set type: biological process
Association: gene-biological process associations from curated gene annotations
Measurement: association by literature curation

Any process that modulates the frequency, rate or extent of smooth muscle contraction. (Gene Ontology, GO_0006940)

Genes (22):
ATP2B1, CAV1, CHRM2, CHRM3, CHRNA3, CNN1, CTTN, DAPK3, EDN1, EDN2, EDN3, F2R, KCNB2, MYOCD, NMU, NMUR2, PROK2, SETD3, SPHK1, SRF, TACR2, ZDHHC21

Link: http://amigo.geneontology.org/amigo/term/GO:0006940
